GUGCAGU
Mus musculus, miEAA, miRBase Seed family mature

microRNAs (2):
- mmu-miR-143-5p
- mmu-miR-1930-3p
